Organism: Gallus gallus
Source: Gene Ontology annotations
Aspect: biological process
Evidence codes: IBA biological aspect of ancestor; IEA electronic annotation

Genes annotated directly (3):
- PRPSAP1 (phosphoribosyl pyrophosphate synthetase associated protein 1): involved in, IBA
- PRPSAP2 (phosphoribosyl pyrophosphate synthetase associated protein 2): involved in, IBA
- PRPS2 (phosphoribosyl pyrophosphate synthetase 2): involved in, IEA

GO term: 5-phosphoribose 1-diphosphate biosynthetic process
The chemical reactions and pathways resulting in the formation of 5-phosphoribose 1-diphosphate, also known as 5-phosphoribosyl-1-pyrophosphate.
Identifier: GO:0006015
Synonyms: 5-phosphoribose 1-diphosphate anabolism; 5-phosphoribose 1-diphosphate biosynthesis; 5-phosphoribose 1-diphosphate formation; 5-phosphoribose 1-diphosphate synthesis; 5-phosphoribosyl-1-pyrophosphate biosynthesis; 5-phosphoribosyl-1-pyrophosphate biosynthetic process
Parent terms: is a ribose phosphate biosynthetic process; is a 5-phosphoribose 1-diphosphate metabolic process
